DNA secondary structure binding
Rattus norvegicus, Gene Ontology annotations

Binding to a DNA secondary structure element such as a four-way junction, a bubble, a loop, Y-form DNA, or a double-strand/single-strand junction.

Identifier: GO:0000217
Parent terms: is a DNA binding
Child terms with annotated genes: four-way junction DNA binding (20); Y-form DNA binding (5); bubble DNA binding (10); minor groove of adenine-thymine-rich DNA binding (10); DNA hairpin binding (1); D-loop DNA binding (6)
Aspect: molecular function
Evidence codes: IEA electronic annotation; ISO sequence orthology

Genes annotated directly (5):
- Rad51ap1 (RAD51 associated protein 1): enables, ISO
- Top6bl (TOP6B like initiator of meiotic double strand breaks): enables, IEA; ISO
- Smc6 (structural maintenance of chromosomes 6): enables, IEA; ISO
- Smc5 (structural maintenance of chromosomes 5): enables, ISO
- Clspn (claspin): enables, IEA; ISO

Further genes annotated to more specific terms (37):
- LOC134483981 (high mobility group protein B1-like)
- Hmga1 (high mobility group AT-hook 1)
- Neil3 (nei-like DNA glycosylase 3)
- Mecp2 (methyl CpG binding protein 2)
- Tipin (timeless interacting protein)
- Hmga2 (high mobility group AT-hook 2)
- Abl1 (ABL proto-oncogene 1, non-receptor tyrosine kinase)
- Rad51d (RAD51 paralog D)
- Men1 (menin 1)
- Rad51b (RAD51 paralog B)
- Hmgb3 (high mobility group box 3)
- Xrcc2 (X-ray repair cross complementing 2)
- Fancm (FA complementation group M)
- Nr0b1 (nuclear receptor subfamily 0, group B, member 1)
- Hmgb1l2 (high mobility group box 1 like 2)
- Pot1 (protection of telomeres 1)
- H1f0 (H1.0 linker histone)
- Pou3f4 (POU class 3 homeobox 4)
- LOC134485624 (high mobility group protein B1-like)
- Mef2c (myocyte enhancer factor 2C)
- Lin54 (lin-54 DREAM MuvB core complex component)
- Yy1 (YY1 transcription factor)
- Hnrnpd (heterogeneous nuclear ribonucleoprotein D)
- Ercc5 (ERCC excision repair 5, endonuclease)
- Pax6 (paired box 6)
- Blm (BLM RecQ like helicase)
- Recql4 (RecQ like helicase 4)
- Hand2 (heart and neural crest derivatives expressed 2)
- Rad51c (RAD51 paralog C)
- Tcf20 (transcription factor 20)
- Wrn (WRN RecQ like helicase)
- Msh6 (mutS homolog 6)
- Rad18 (RAD18 E3 ubiquitin protein ligase)
- Xrcc3 (X-ray repair cross complementing 3)
- Msh2 (mutS homolog 2)
- Hmgb1 (high mobility group box 1)
- Gen1 (GEN1 structure-specific endonuclease)
